Organism: Homo sapiens
Source: Harmonizome dataset DrugBank Drug Targets
Set type: drug
Association: protein-drug associations by manual literature curation
Measurement: association by literature curation

Genes (16):
CES2, ABCC1, ABCG2, TOP1, ABCC2, BCHE, SLC22A3, TOP1MT, UGT1A9, ALB, SLCO1B1, CYP3A5, CYP3A7, CYP2B6, CES1, UGT1A1

Gene set: Irinotecan
Link: http://www.drugbank.ca/drugs/DB00762
